# Airway cell, Lung

Organism: Mus musculus
Source: CellMarker 2.0
Tissue: Lung
Condition: normal

Marker genes (3):
- Sox2 (SRY (sex determining region Y)-box 2): experiment (PMID 35417699)
- Taf1b (TATA-box binding protein associated factor, RNA polymerase I, B): reported as p63; experiment (PMID 35417699)
- Scgb1a1 (secretoglobin, family 1A, member 1): reported as CCSP; experiment (PMID 35417699)

Papers: Progenitor potential of lung epithelial organoid cells in a transplantation model. Cell reports 2022 (PMID 35417699)
